# nup50

Organism: Homo sapiens
Source: Harmonizome dataset GeneRIF Biological Term Annotations
Set type: biological term
Association: gene-biological term associations from literature-supported statements describing functions of genes
Measurement: association by literature curation

nucleoporin 50kDa. The nuclear pore complex is a massive structure that extends across the nuclear envelope, forming a gateway that regulates the flow of macromolecules between the nucleus and the cytoplasm. Nucleoporins are the main components of the nuclear pore complex in eukaryotic cells. The protein encoded by this gene is a member of the FG-repeat containing nucleoporins that functions as a soluble cofactor in importin-alpha:beta-mediated nuclear protein import. Pseudogenes of this gene are found on chromosomes 5, 6, and 14. Two transcript variants encoding different isoforms have been found for this gene. [provided by RefSeq, Jul 2008] (NCBI Entrez Gene Database, 10762)

Genes (2):
- KPNA1 (karyopherin subunit alpha 1)
- NUP50 (nucleoporin 50)
